Organism: Homo sapiens
Source: Alliance of Genome Resources disease annotations
Evidence codes: IAGP association of genotype and phenotype

Associated genes (1):
- NOS1AP (nitric oxide synthase 1 adaptor protein): implicated, IAGP

Disease: nephrotic syndrome type 22
A familial nephrotic syndrome characterized by onset of progressive kidney dysfunction in infancy, edema, hypoproteinemia, proteinuria, microscopic hematuria, effacement of the podocyte foot processes, glomerulosclerosis, and thickening of the glomerular basement membrane that has material basis in homozygous or compound heterozygous mutation in the NOS1AP gene on chromosome 1q23.3.
Identifier: DOID:0112268
Synonyms: NOS1AP-RELATED CONDITION; NPHS22
Parent terms: is a autosomal recessive disease; is a familial nephrotic syndrome
